mir-1906
Mus musculus, miEAA, miRBase Family precursor

microRNAs (2):
mmu-mir-1906-1, mmu-mir-1906-2
